Transcription factor: OTX1 (orthodenticle homeobox 1)
Species: Homo sapiens
Database: ChEA3, ARCHS4 co-expression library
Content: the 300 genes whose expression follows the factor's most closely across public RNA-seq samples

Co-expressed genes (300):
TPBG, GLI3, COL4A6, SDK2, WNT7B, SOX2, ZFHX4, TMSB15A, CDH2, RPL41, FZD3, CHCHD3, RPL31, EPHA7, IGDCC3, NR2F2, WLS, HMGN5, NBEAL1, RPL37A, MID1, SALL3, TMSB4XP4, SOX21, COL4A5,
FOXG1, DMRTA2, ATP5MC2, ZIC2, ZNF618, RPL9, NR2F1, LIX1, PAX6, ZIC4, RPL36, SOX1, MDK, DYNLT2B, OTX2, MTATP8P2, SKIDA1, BOC, TOX3, HMGN2P4, PIMREG, SOX12, CSRP2, TMEM256, NCAN,
ZNF521, CRB2, HNRNPA0, ZIC1, CCDC167, CDO1, EFS, KLHDC8B, TTYH1, RPL6, PRTG, IL17RD, LHX2, RPS19, SOX9, NIPSNAP1, H3-3A, RSPO1, CENPV, MARCKSL1, UBL5, EFNB1, ZNF503, RPL36A, CNTNAP2,
POU3F2, TMSB15B, ZNF738, PCGF2, CDON, RPLP1, RPS29, LRRC3B, MAP6, RPS15AP38, RPL7, FEZF2, GDF11, TSPAN11, CKB, DNALI1, LMX1A, FOXB1, CITED4, RPL13A, EPHB2, DPCD, WDR54, DLK1, H4C3,
CACHD1, PRDM16, EFNB2, MEX3A, CBX5, CETN2, SALL2, TMEM97, RPS15A, RAX, ID4, RSPO2, VANGL2, RPL34, CA14, HNRNPA1, RPL13, ROMO1, DACH1, PLCH1, TLE4, PABPN1, TENM4, ATP5MF, ILDR2,
MACROH2A2, CNTFR, PHGDH, SOX3, COX6B1, COL9A2, ODC1, ZIC5, DPYSL4, DENND1A, POU3F3, SLC2A1, CHD7, EPHA4, ISYNA1, CBX2, TMEM98, RFX4, GLI2, IGF2BP2, WASF3, RPL30, PRR36, HIC2, KIF15,
NFIA, CCDC34, MBNL1, TMEM132C, COMMD6, BARX1, ZC3H6, FAM161A, ALDH7A1, SMO, HMGN2, KLHL23, RPL35A, BCORL1, DHFR, CCDC74A, RCOR2, NUSAP1, DALRD3, HES1, ARL3, LEMD1, SNRPC, RPL15, HES5,
FZD2, DRAXIN, CCDC160, AUTS2, FAM229B, GDF7, PCLAF, TSPAN6, SMARCA4, RPS14, SUMO2, XRCC1, SPA17, STMN1, IGF2BP1, RNFT2, KHDRBS1, RPL17, PATZ1, CCNB2, SNRPF, NEDD8, COX8A, ZNF423, TUBA1B,
PPDPF, RPS27, FAM181B, METRN, SEMA5B, LENG9, B2M, SLC16A9, GAREM2, RPS15, UPF3B, RPS24, RPL21, UBE2T, RPL6P2, GREB1L, RCN2, PRDX2, DTX4, MAGED4B, PLEKHG4B, PHF21B, MAGED1, NUAK2, COXFA4,
ZNRF3, MND1, GTF2IP1, TMEM258, SLC35F1, WNT3A, BMP7, SP8, ZNF462, CDH4, ZSCAN18, RPS11, RPL39, TCF7L2, RFX3, ABI2, DMRTA1, DDAH2, NR3C1, ATP5MF-PTCD1, POU3F4, RPS25, SNRPD2, TAL2, TCF7L1,
GINS2, RPL39P33, RPS10, BEX3, IFT81, ATP5ME, FGFR2, SEM1, NDUFB4, LRRIQ1, SP5, STOX2, RACK1, MIDN, TLN1, MARCKS, NDN, IQCK, PPIG, TENM3, TMEM200B, SANBR, SLC16A2, CCDC177, POU3F1,
RPL14P1, HMGB2, PHIP, SIX5, TRH, RNASEH2A, PBK, CBX8, RPL37, KLHDC8A, NLGN2, FGFBP3, KIF4A, NNAT, WNT2B, BNIP3P1, RPL11, SSBP3, CDCA8, PLPPR3, ERAP1, CCNB1IP1, CNN2P8, SHROOM3, ANXA6
